CCL19 (Homo sapiens): relations recorded in curated interaction databases

CCL19 interacts with ACKR2 (HPRD) [PMID 10706668]; ACKR4 (BIND/DIP/BioGRID/HPRD) [PMID 10706668]; ADGRV1 (BioGRID) [PMID 33961781]; CACNA2D1 (BioGRID) [PMID 33961781]; CCL22 (HPRD) [PMID 15714581]; CCR10 (HPRD) [PMID 10706668]; CCR7 (DIP/BioGRID/HPRD) [PMID 9153236, 9507024]; CXCL13 (HPRD) [PMID 15546958]; DCTN6 (BioGRID) [PMID 33961781]; FAT4 (BioGRID) [PMID 33961781]; KDM4A (BioGRID) [PMID 33961781]; MEOX2 (BioGRID) [PMID 32296183]; MIS18A (BioGRID) [PMID 33961781]; PF4V1 (IntAct/BioGRID) [PMID 28381538]; RB1 (BioGRID) [PMID 33961781]; SUSD1 (BioGRID) [PMID 33961781]; TXNDC15 (BioGRID) [PMID 33961781]; VWDE (BioGRID) [PMID 33961781].